Relations of Homo sapiens GAGE12C in curated interaction databases, through Pathway Commons

GAGE12C interacts with GMCL1 (IntAct/BioGRID) [PMID 25416956]; GMCL2 (IntAct/BioGRID) [PMID 25416956].